# Stomach Neoplasms

Organism: Mus musculus
Source: Rat Genome Database disease ontology annotations
Further genes annotated only to more specific terms: 6240
Evidence codes: EXP inferred from experiment; IDA direct assay; IMP mutant phenotype; ISO sequence orthology

Tumors or cancer of the STOMACH.

Genes annotated directly (301):
- Abt1: ISO from CTD PMID:21364753
- Acad8: ISO from CTD PMID:21364753
- Ace: ISO from CTD PMID:18059164
- Actc1 (actin, alpha, cardiac muscle 1): ISO from CTD PMID:19424620
- Adrb1: ISO from CTD PMID:17003101
- Adrb2: ISO from CTD PMID:17003101
- Afp: ISO from CTD PMID:23382965
- Agtr2: ISO from CTD PMID:18059164
- Ahr (aryl-hydrocarbon receptor): ISO from CTD PMID:12107286
- Akr1c18: ISO from CTD PMID:19424620
- Alb (albumin): ISO from CTD PMID:19424620
- Aldh1a3: ISO from CTD PMID:16367923
- Aldh7a1: ISO from CTD PMID:21364753
- Aldob: ISO from CTD PMID:19424620
- Alox5: ISO from CTD PMID:20061081
- Anxa5: ISO from CTD PMID:16367923
- Apc: ISO from CTD; ISO from ClinVar PMID:10083733; ISO from ClinVar PMID:15459959
- Apex1: ISO from CTD PMID:21364753
- Apoa1: ISO from CTD PMID:15378696
- Areg: ISO from CTD PMID:15723263
- Arfgap2 (ARF GTPase activating protein 2): ISO from CTD PMID:21364753
- Arhgap5: ISO from CTD PMID:36914835
- Arid1a: ISO from CTD PMID:22037554
- Arl6ip5 (ADP-ribosylation factor-like 6 interacting protein 5): ISO from CTD PMID:22452940
- Atm: ISO from ClinVar PMID:11606401; ISO from CTD PMID:26098866
- Atp6v0d2: ISO from CTD PMID:25279216
- Aurkb: ISO from CTD PMID:15993841
- Bap1: ISO from CTD PMID:25231345
- Bcl2l1 (BCL2-like 1): ISO from CTD PMID:26401016
- Bdnf: ISO from CTD PMID:16367923
- Bid: ISO from CTD PMID:15095271
- Birc2: ISO from CTD PMID:14647439
- Birc5: ISO from CTD PMID:15993841
- Blvrb: ISO from CTD PMID:19424620
- Bmp2: ISO from CTD PMID:16314833
- Bmp7: ISO from CTD PMID:16367923
- Bnip3: ISO from CTD PMID:16367923
- Bop1: ISO from CTD PMID:21364753
- Brca2 (breast cancer 2, early onset): ISO from ClinVar PMID:11802209
- Ca1 (carbonic anhydrase 1): ISO from CTD PMID:15378696
- Ca2: ISO from CTD PMID:15378696
- Casp8: ISO from CTD PMID:17450141
- Cav1: ISO from CTD PMID:16367923
- Ccnd1: ISO from CTD PMID:21628965
- Cct7: ISO from CTD PMID:21364753
- Cd274 (CD274 antigen): ISO from CTD PMID:16530813
- Cd44: ISO from CTD PMID:21471434
- Cdh1: ISO from CTD PMID:10072428; ISO from ClinVar PMID:12216071; ISO from ClinVar PMID:23435907
- Cdh2 (cadherin 2): ISO from CTD PMID:16367923
- Cdk4: ISO from CTD PMID:21628965
- Cdkn1a: ISO from CTD PMID:14647439; ISO PMID:23890812
- Cdkn1b: ISO from CTD PMID:15138205
- Cdkn2a (cyclin dependent kinase inhibitor 2A): ISO from CTD PMID:16367923
- Cdkn2d: ISO from CTD PMID:16367923
- Cdx2: ISO from CTD PMID:35674868
- Cebpb: ISO from CTD PMID:34973135
- Chd4: ISO from CTD PMID:35362730
- Chek2: ISO from CTD PMID:21364753
- Chfr: ISO from CTD PMID:16367923
- Ckb: ISO from CTD PMID:15378696
- Clcn3: ISO from CTD PMID:21364753
- Cldn3: ISO from CTD PMID:16367923
- Cln3: ISO from CTD PMID:21364753
- Cnpy2: ISO from CTD PMID:21364753
- Cops7a: ISO from CTD PMID:21364753
- Cpsf1: ISO from CTD PMID:21364753
- Cst7: ISO from CTD PMID:16367923
- Ctnna2: ISO from CTD PMID:24816253
- Ctsc: ISO from CTD PMID:21364753
- Ctsl (cathepsin L): ISO from CTD PMID:16367923
- Cxcl15: ISO from CTD PMID:15492468
- Cyp2a5: ISO from CTD PMID:12115524
- Dcbld2: ISO from CTD PMID:18314483
- Ddb1: ISO from CTD PMID:21364753
- Des: ISO from CTD PMID:19424620
- Dlc1: ISO from CTD PMID:26401016
- Dnmt1: ISO from CTD PMID:17571247
- Dnmt3b: ISO from CTD PMID:21458988
- Dpagt1: ISO from CTD PMID:21364753
- Dpyd: ISO from CTD PMID:15837757
- Ebi3: ISO from CTD PMID:16367923
- Echs1: ISO from CTD PMID:19424620
- Ecm1: ISO from CTD PMID:31472228
- Eef1a1: ISO from CTD PMID:19424620
- Eef1a2: ISO from CTD PMID:16367923
- Egfr: ISO from CTD PMID:15723263
- Eno1: ISO from CTD PMID:15378696
- Ephx3: ISO from CTD PMID:16367923
- Erbb2: ISO from CTD PMID:15640503
- Ercc1: ISO from CTD PMID:21133646
- Ercc2: ISO from CTD PMID:17009404
- Exosc5: ISO from CTD PMID:21364753
- F2r: ISO from CTD PMID:16367923
- Fads1: ISO from CTD PMID:16367923
- Fam168a: ISO from CTD PMID:21364753
- Fat4 (FAT atypical cadherin 4): ISO from CTD PMID:22484628
- Fbp1: ISO from CTD PMID:22039417
- Fcgbp: ISO from CTD PMID:16367923
- Fgd5: ISO from CTD PMID:34427968
- Fgfr2: ISO from ClinVar PMID:10394936; ISO PMID:11325814; ISO from CTD PMID:21173787
- Fgg: ISO from CTD PMID:19424620
- Fhit: ISO from CTD PMID:12958204
- Filip1: ISO from CTD PMID:16367923
- Fkbp2: ISO from CTD PMID:21364753
- Fsd1: ISO from CTD PMID:16367923
- Fst: ISO from CTD PMID:16367923
- Fyn: ISO from CTD PMID:16367923
- Gadd45a: ISO from CTD PMID:15837757
- Gast: ISO from CTD PMID:15492468
- Gatad2a: ISO from CTD PMID:35362730
- Gkn1: ISO from CTD PMID:15378696
- Gli3: ISO from CTD PMID:24816253
- Gmpr2: ISO from CTD PMID:15378696
- Grem1: ISO from CTD PMID:16367923
- Gstp1: ISO from CTD PMID:21133646
- Hbegf: ISO from CTD PMID:15723263
- Hdac3: ISO from CTD PMID:34973135
- Hikeshi: ISO from CTD PMID:21364753
- Hmox1 (heme oxygenase 1): ISO from CTD PMID:14647439
- Hnf1b: ISO from CTD PMID:39887605
- Hnrnpl: ISO from CTD PMID:21364753
- Hotair (HOX transcript antisense RNA (non-protein coding)): ISO from CTD PMID:26384301
- Hoxa2: ISO from CTD PMID:17786296
- Hras: ISO from CTD PMID:11397402
- Hrh4: ISO from CTD PMID:22363581
- Hspa8: ISO from CTD PMID:15378696
- Hspb1: ISO from CTD PMID:19424620
- Hspd1: ISO from CTD PMID:15378696
- Htr1a: ISO from CTD PMID:21447133
- Icam2: ISO from CTD PMID:16367923
- Id4: ISO from CTD PMID:16367923
- Idh3b: ISO from CTD PMID:21364753
- Igfbp3 (insulin-like growth factor binding protein 3): ISO from CTD PMID:16367923
- Igfbp7: ISO from CTD PMID:16367923
- Il1b: ISO from CTD PMID:15492468
- Il1rn (interleukin 1 receptor antagonist): ISO from CTD
- Il6: ISO from CTD PMID:23593346
- Il6ra: ISO from CTD PMID:16367923
- Ing1 (inhibitor of growth family, member 1): ISO from CTD PMID:21364753
- Irf1: ISO from CTD
- Irs2 (insulin receptor substrate 2): ISO from CTD PMID:16367923
- Itga5: ISO from CTD PMID:17786296
- Itga8: ISO from CTD PMID:17786296
- Jun: ISO from CTD PMID:17355264
- Kiss1: ISO from CTD PMID:16367923
- Kiss1r: ISO from CTD PMID:16367923
- Klf6: ISO from CTD
- Klk10: ISO from CTD PMID:17182177
- Kmt2a: ISO from CTD PMID:22484628
- Kmt2c: ISO from CTD PMID:22484628
- Kras: ISO from CTD PMID:10874023
- Krt20 (keratin 20): ISO from CTD PMID:15378696
- Krt8: ISO from CTD PMID:15378696
- Lgals3: ISO from CTD PMID:21750908
- Lrrc3b: ISO from CTD PMID:18757430
- M6pr: ISO from CTD PMID:21364753
- Mapk1: ISO from CTD PMID:17003101
- Mapk3: ISO from CTD PMID:17003101
- Mapk8: ISO from CTD PMID:18593901
- Mark1: ISO from CTD PMID:16367923
- Mbd3l2: ISO from CTD PMID:16367923
- Mdm2: ISO from CTD PMID:31945315
- Met: ISO from CTD PMID:22042947
- Mia: ISO from CTD PMID:16367923
- Mir22hg: ISO from CTD PMID:30670679
- Mir301b (microRNA 301b): ISO from CTD PMID:35246762
- Mlf1: ISO from CTD PMID:16367923
- Mmp10: ISO from CTD PMID:22285823
- Mmp7: ISO from CTD PMID:25847246
- Mrpl13: ISO from CTD PMID:21364753
- Mrps11: ISO from CTD PMID:21364753
- Mrps18b (mitochondrial ribosomal protein S18B): ISO from CTD PMID:21364753
- Msln: ISO from CTD PMID:22644300
- Msx1: ISO from CTD PMID:16367923
- Mt2: ISO from CTD PMID:14503839
- Mthfr: ISO from CTD PMID:18505952
- Mtss1: ISO from CTD PMID:16367923
- Muc1: ISO from CTD PMID:26098866
- Muc6: ISO from CTD PMID:24816253
- Mutyh: ISO from CTD; ISO from ClinVar PMID:17207658
- Mx1: ISO from CTD PMID:16367923
- Myc: ISO from CTD PMID:17171786
- Myd88 (myeloid differentiation primary response gene 88): ameliorates, IMP PMID:26888865
- Naxd: ISO from CTD PMID:21364753
- Nbas: ISO from CTD PMID:21364753
- Ndufa2: ISO from CTD PMID:21364753
- Ndufs1: ISO from CTD PMID:21364753
- Ndufv1: ISO from CTD PMID:21364753
- Nop56 (NOP56 ribonucleoprotein): ISO from CTD PMID:21364753
- Nos3: ISO from CTD PMID:16367923
- Notch2: ISO from CTD PMID:30670679
- Npm1: ISO from CTD PMID:10619186
- Nt5e: ISO from CTD PMID:16367923
- Pa2g4: ISO from CTD PMID:21364753
- Pax6: ISO from CTD PMID:16367923
- Pdha1 (pyruvate dehydrogenase E1 alpha 1): ISO from CTD PMID:21364753
- Pgam1: ISO from CTD PMID:15378696
- Phb1: ISO from CTD PMID:15378696
- Pigr: ISO from CTD PMID:36914835
- Pik3ca: ISO from ClinVar PMID:17376864; ISO from CTD PMID:22484628
- Plagl1: ISO from CTD PMID:16367923
- Plau: ISO from CTD PMID:16367923
- Plce1: ISO from CTD PMID:20729852
- Plin2: ISO from CTD PMID:16367923
- Plpp1: ISO from CTD PMID:21364753
- Polr1h: ISO from CTD PMID:16609701
- Polr3k (polymerase (RNA) III (DNA directed) polypeptide K): ISO from CTD PMID:21364753
- Pparg: ISO from CTD PMID:15492468
- Ppia: ISO from CTD PMID:19424620
- Ppic: ISO from CTD PMID:16367923
- Ppp2r1a: ISO from CTD PMID:21364753
- Prdx5: ISO from CTD PMID:19424620
- Prep: ISO from CTD PMID:21364753
- Prkaa1: ISO from CTD PMID:26098866
- Prkab1: ISO from CTD PMID:21364753
- Prkcb: ISO from CTD PMID:17003101
- Prnp: ISO from CTD PMID:17387271
- Prpf19: ISO from CTD PMID:21364753
- Psca: ISO from CTD PMID:18488030
- Ptgs2: ISO from CTD PMID:10404093
- Ptov1: ISO from CTD PMID:21364753
- Ptpa: ISO from CTD PMID:21364753
- Ptprf (protein tyrosine phosphatase receptor type F): ISO from CTD PMID:21364753
- Ptprg: ISO from CTD PMID:17963294
- Pus1: ISO from CTD PMID:21364753
- Pycard: ISO from CTD PMID:16367923
- Rad23a: ISO from CTD PMID:21364753
- Ranbp10: ISO from CTD PMID:21364753
- Rarb: ISO from CTD PMID:16134180
- Rarres1: ISO from CTD PMID:16134180
- Rasal2: ISO from CTD PMID:34826200
- Rbp1: ISO from CTD PMID:16134180
- Rbp4 (retinol binding protein 4, plasma): ISO from CTD PMID:16367923
- Reg1 (regenerating islet-derived 1): EXP from CTD PMID:15940630
- Reg4: ISO from CTD PMID:17237819
- Rela: ISO from CTD PMID:34973135
- Rgs2: ISO from CTD PMID:16367923
- Rhoa: ISO from CTD PMID:15448013
- Rnf43: ISO from CTD PMID:24816253
- Rora: ISO from CTD PMID:16367923
- Rpl13: ISO from CTD PMID:21364753
- Rpl15: ISO from CTD PMID:21364753
- Rpl18: ISO from CTD PMID:21364753
- Rps15: ISO from CTD PMID:21364753
- Rps19: ISO from CTD PMID:21364753
- Rps21: ISO from CTD PMID:21364753
- Rps26: ISO from CTD PMID:21364753
- Rps6: ISO from CTD PMID:21364753
- Rrp9: ISO from CTD PMID:21364753
- Runx3: ISO from CTD PMID:16367923
- Rxrb: ISO from CTD PMID:21364753
- Scrn1: ISO from CTD PMID:16367923
- Selenbp1: ISO from CTD PMID:15378696
- Serbp1 (serpine1 mRNA binding protein 1): ISO from CTD PMID:21364753
- Serpinb2: ISO from CTD PMID:16367923
- Serpine1: ISO from CTD PMID:16367923
- Slc16a3: ISO from CTD PMID:27224918
- Slc1a2: ISO from CTD PMID:21471434
- Smad4: ISO from CTD PMID:21105199
- Snai1: ISO from CTD PMID:16367923
- Snrpb: ISO from CTD PMID:21364753
- Snx5: ISO from CTD PMID:21364753
- Sod2 (superoxide dismutase 2, mitochondrial): ISO from CTD PMID:10853026
- Sox9: ISO from CTD PMID:36914835
- Spp1: IDA PMID:15735673
- Sprr2h: ISO from CTD PMID:16367923
- Sptbn1: IDA PMID:16650383
- Spz1: ISO from CTD PMID:16367923
- Srebf2: ISO from CTD PMID:21364753
- Stat3: ISO from CTD PMID:23382965
- Suclg1: ISO from CTD PMID:21364753
- Sympk: ISO from CTD PMID:21364753
- Taf15 (TATA-box binding protein associated factor 15): ISO from CTD PMID:21364753
- Tbx3: ISO from CTD PMID:16367923
- Tfap2c: ISO from CTD PMID:16367923
- Tgfa: ISO from CTD PMID:15723263
- Thbd: ISO from CTD PMID:16367923
- Timp3: ISO from CTD PMID:16367923
- Tmem63a: ISO from CTD PMID:21364753
- Tnf: ISO from CTD PMID:15201584
- Tnfrsf9: ISO from CTD PMID:25279216
- Tnfsf9 (tumor necrosis factor (ligand) superfamily, member 9): ISO from CTD PMID:16367923
- Tpm3: ISO from CTD PMID:15378696
- Trap1: ISO from CTD PMID:21364753
- Trp53 (transformation related protein 53): IMP PMID:16778087; ISO from CTD PMID:22484628
- Tuba1c: ISO from CTD PMID:19424620
- Twist1: ISO from CTD PMID:19806464
- Txnip (thioredoxin interacting protein): ISO from CTD PMID:35246762
- Tymp: ISO from CTD PMID:18652704
- Tyms: ISO from CTD PMID:15837757
- Ubxn1: ISO from CTD PMID:21364753
- Umps: ISO from CTD PMID:16912530
- Urm1: ISO from CTD PMID:21364753
- Wdr46: ISO from CTD PMID:21364753
- Wif1 (Wnt inhibitory factor 1): ISO from CTD PMID:16367923
- Wwox: ISO from CTD PMID:17575124
- Xaf1: ISO from CTD PMID:17087954
- Xrcc1: ISO from CTD PMID:22452940
- Xrcc3: ISO from CTD PMID:21347786
- Zbtb20: ISO from CTD PMID:22037551
- Zfp593: ISO from CTD PMID:21364753

Identifier: DOID:9000217
Synonyms: gastric neoplasm; gastric neoplasms; neoplasm of stomach; stomach neoplasm
Parent terms: is a stomach disease; is a Gastrointestinal Neoplasms
Child terms with annotated genes: stomach cancer (6372); Gastric Polyposis (4); Gastro-Enteropancreatic Neuroendocrine Tumor (18); Carney Triad (3)
